Organism: Homo sapiens
Source: ChEA3, Enrichr query co-occurrence library
Content: the 300 genes that most often appear with the factor in gene lists submitted for enrichment analysis

Co-occurring genes (297):
EPRS1, NCOA3, DDR2, EGR1, LRIG1, PIGU, POLR1G, SF3B1, SRCAP, CIRBP, DPYSL2, PRXL2A, LUC7L3, POLR1B, ITM2C, TXNIP, SOX4, CTDSP2, PDPK1, TRAF3, GNPDA1, STAT1, PKN1, MRPS7, FOS,
HOOK2, RSL1D1, DNPEP, MACROH2A1, SERBP1, BHLHE40, MAP4K5, B3GNT2, SERPINB8, DDX17, PHGDH, KHDC4, IFT172, PXDN, EFNA2, FADS1, HP1BP3, PRNP, FOSL2, ADD3, HNRNPR, GLS2, VSIG2, CELSR1, PARP1,
S100A10, ZFP36L1, GDI2, ARHGEF2, HNRNPU, HSPA8, LMNA, MLF2, ACOD1, AURKB, ACTN1, OGT, NCOA1, KIF11, SMAD3, PPM1G, ZFP90, ATP2B4, GTF3C2, DDIT4, STIP1, CHD6, RHOBTB3, TIA1, DBN1,
STAT3, IQGAP1, JAZF1, PFKFB3, IP6K2, OSER1, EEF1A2, HSPD1, HSPB1, TRIB1, MAPK1, BACH2, CDKN1B, DDX6, ZMIZ1, SYT11, FUBP1, DNMT1, TMPO, NPM1, ARRDC3, FIGNL1, DDX21, HOOK1, PITRM1,
TNFAIP3, VCL, SMIM29, SRSF7, NUSAP1, RPL18, CSTB, ATP6V0A1, ABLIM1, CEBPB, PSIP1, MAT2A, ARID5B, MAP4K4, MRTFA, BCLAF1, MATR3, NREP, TFAM, MYO1B, VIM, PRKCSH, DDX5, SSBP2, SON,
LDHA, RPS25, NFIL3, H1-0, MCM3, S100A11, RNF145, VMP1, DOCK9, FTH1, FEN1, ABI2, LDHB, SLC44A2, CBX5, LMNB1, MYH9, BRWD1, HNRNPM, PNISR, IL6ST, TCF7L2, PLPPR3, COLEC11, ADNP,
ERRFI1, RPL3, TUBA1A, MRPS12, CCL2, SRSF1, USP34, MANBA, ANXA2, RNF146, RAPGEF6, TMED10, DEK, H1-2, SATB1, CISD1, SLC39A10, SLC39A8, SMARCA2, ANXA1, TIMP2, RSBN1, TPM1, ECHDC1, RPS24,
THBS1, NFKB1, MARCKSL1, COX4I1, ACTR2, SKAP2, SORL1, IMPDH2, AHNAK, IFIH1, ZBTB40, SLC5A6, SNX17, MYH10, HHAT, FRYL, P4HA2, CDKAL1, ENC1, LIMA1, GART, METAP2, PPP1CB, CPEB4, NOP58,
SLC25A3, ACYP1, PRPF19, PPP1R15A, CYBRD1, CDK6, ENO2, SLC1A5, ATP1B1, STMN1, GPN1, HNRNPC, HNRNPA1, AK4, HNRNPD, AKAP12, RAD50, WSB1, SPTBN1, SLC25A12, UQCC1, DNAJB4, HOOK3, H2AX, IKZF1,
BCL11A, TOP2A, MYC, EZR, PSMB8, HSP90AB1, GOLT1A, PARK7, DECR1, CORO1C, ZNF638, SLC38A2, PRKCB, BABAM2, HNRNPA2B1, RBMX, NEK9, ZSWIM6, YPEL5, SMARCAD1, PLK1, ETS1, CNN2, TSPAN14, DHX15,
ZMYND8, CTSD, PKM, XPO1, DHX9, ASH1L, RBBP4, RAVER1, CPSF6, UBAC2, SUPT16H, PFN2, WDR6, AHSA2P, HNRNPH1, TTC33, LITAF, MAP3K8, ATXN2, ATP2A2, POPDC1, ZFR, PFKM, FKBP5, STMN3,
SUPT7L, ALDOC, TTC3, MAP4, FANCA, DGKD, XRCC5, SRRT, CALU, MBD1, RHOA, LYRM7, MAP3K1, EIF4A2, EXOC6, EPB41, ERAP2, LFNG, SNN, STRBP, SRSF6, UBE2D3

Transcription factor: ZNF512 (zinc finger protein 512)
